Fanconi anemia complementation group D2
Drosophila melanogaster, Alliance of Genome Resources disease annotations

A Fanconi anemia that has material basis in compound heterozygous or homozygous mutation in the FANCD2 gene on chromosome 3p25.

Identifier: DOID:0111083
Synonyms: FA4; FACD; FAD2; FANCD; FANCD2; Fanconi anemia, complementation group D
Parent terms: is a autosomal recessive disease; is a Fanconi anemia
Evidence codes: IEA electronic annotation

Associated genes (1):
- Fancd2 (Fancd2): implicated, CEC (TI{TI}Fancd2<513ΔC>) PMID:35595243; CEC (P{Ubi-Fancd2.K595R.EGFP}unspecified) PMID:35595243; CEC (Fancd2<K595R>) PMID:35595243; 1 more | implicated via orthology, IEA based on FANCD2 (Hsa), Fancd2 (Mmu)
